Ocaperidone
Homo sapiens, DSigDB

Evidence: PubChem bioassay activity

Targets (3):
- HTR1A (5-hydroxytryptamine receptor 1A)
- HTR1B (5-hydroxytryptamine receptor 1B)
- HTR1D (5-hydroxytryptamine receptor 1D)
